mmu-miR-92b-3p (part 2 of 2)
Mus musculus, DIANA-TarBase v9

Targets supported by HITS-CLIP, continued:
Calhm2, Alkbh7, Yif1a, Gas2l3, Sf3b3, Tmx1, Huwe1, Smc2, Nol12, Jak1, Ralgapa1, Dstn, Limk2, Pnpo, Reck, Ss18, Txndc17, Sesn3, Qtgal, Rars1, Rora, Rrs1, Cacul1, Plin3, Zfp275,
Vps13c, Dhx32, Zc3h6, Ark2n, Psmd8, Sh2b1, Il2ra, Dse, Mtfmt, Stard7, Iws1, Ralgps2, Rnasel, Akt3, Psma7, Uvrag, Mief2, Arhgap10, Nxt2, Virma, Atp5mc3, Mindy1, Donson, Tap2, Bak1,
Gdi2, B630019K06Rik, Arhgap5, Zbtb20, Arpc5l, Slamf9, Pfkm, Ythdc1, Smad2, Nsmaf, Tmem168, Dmtf1, Papolg, Ppp1r15b, Cct7, Nf2, Ppib, Esyt2, Zbtb2, Txnip, Dgkq, Prdm1, Pik3r1, Ube2b, Obi1,
Sf1, Ripor2, Ehmt1, Wdr1, Ppp6c, Ccny, Hltf, Rtcb, Dnajc5, Gnptab, Gen1, Ptar1, Rps6ka4, Jdp2, Lrrk1, Trim39, Cnot7, Rbm4b, Pank1, Pex13, Cmas, Maf, Mnt, E2f5, Ube2z,
Prrc2c, Usp42, Hycc2, Shc1, Gsk3b, Scd1, Ppat, Mtss1, Dctn2, Chd2, Cndp2, Osgepl1, Cdc27, Phtf2, Gtf2i, Copb1, Plscr1, Zfp62, Rnf10, Pigm, Srsf3, Rap1a, Dtx3l, Itk, Rttn,
Rnf11, Smu1, Mdm4, Bhlhe41, Fem1c, Erbin, Ythdc2, Rad23b, Atg13, Itgb3, Lpgat1, Pole2, Acsl1, Armc1, Prdm2, Nudt3, Serbp1, Sdad1, Osbp, Becn1, Atp6v1h, Bcl11b, Fbxo32, Hnrnpl, Rbm33,
Ttn, Capn15, Clk4, Mfhas1, Adamts6, Fundc1, Rnpc3, Ubn2, Son, Septin7, Mak16, Dennd11, Adap1, Arid5b, Psmd14, Gdi1, Trim65, Atad2, Fnta, Cebpz, Capzb, Atp6v0e, Pum1, Pggt1b, Arpc3,
Yod1, Hivep3, Ralgapa2, Golt1b, Mat2a, Abi1, Nfya, Tnf, Rab22a, Pten, Stambp, Taok1, Psme3ip1, Plcxd2, Llgl1, Cyp2s1, Oxr1, Zcchc9, Lats2, Zw10, Rnf19a, Coq5, Cd79a, Fam110c, Slc25a16,
Fam91a1, Paf1, Snapc5, Clec2i, Serp1, Tbc1d1, Mapk6, Gpd2, Nek9, Zmiz2, Dnajc3, Asxl1, Cul2, Polr3c, Slc38a7, Lsm8, Slmap, Mtf2, Zfp451, Arpp19, Crkl, Azi2, Mtx2, Mllt3, Ten1,
Zcchc8, Plagl2, Cnn3, Slc37a3, Ap1s3, Mindy2, Tut1, Otud4, Itgav, Kras, Gpcpd1, Chd7, Elk3, Helb, Plekhb2, Gan, Rab8b, Arid1b, Lrba, Pdcd4, Cdc25b, Swap70, Phka2, Sh3bp5, Cct5,
Inpp5a, Pfdn2, Araf, Ddb1, Tbrg1, Tgif1, Il21r, Ralgapb, Hsdl1, Macroh2a1, Rnf111, Cul1, Brd1, Usp14, Cfdp1, Epc1, Ncbp1, Eed, Rmi2, Slc2a3, Rab28, Zfp329, Ddhd1, Eloa, Ulk2,
Zfp281, Rbx1, Timm44, Cyld, Eif3e, Slf2, Pcnx1, Gtf2b, Caprin1, Hspa14, Kcmf1, Chsy1, Rps8, Cnot1, Usp15, Tars1, Slc38a9, Il10rb, Zfp560, Nsd1, Atxn1l, Celf1, Skp1, Sucla2, Dhx15,
Lrrc8d, 9130401M01Rik, Ms4a6b, Map3k4, Cenpf, Tmem60, Slc39a10, Wasf2, Usp28, Tmem260, Usp48, H2-Q6, Ptpn4, Phf11b, Stxbp5, Kbtbd4, Pgrmc1, Abcb7, Zbtb1, Ttf2, Polr3g, Mob1a, Yeats2, Tfrc, Med31,
Them4, St3gal1, Thumpd3, Tpr, Nabp1, Zhx1, Pde4b, Spcs2, S1pr2, Yipf4, Fndc3a, Pmpcb, Dennd5a, Thrap3, Zranb1, Agfg1, Slc17a6, Eif4a2, Bdp1, Ddx24, Spcs3, Ube2d1, Zfp975, Abhd17c, Elmo2,
Trps1, Cdc42ep2, Eefsec, Colgalt1, Nup50, Rab18, Plekha5, Heatr1, Clk1, Add1, Spry2, Adam10, Gtf2h5, Panx1, Spata24, Atmin, Atp5mf, Clcf1, Eif4e, Plk2, Aff1, Afg2a, Smn1, Per1, Nrn1,
Ctla2a, Ivns1abp, Nemf, Ecpas, Ippk, Pdcd6ip, mt-Co1, Nfx1, Rabep1, Ddr1, Plxdc2, Lrch4, Chrm4, Azin1, Ddx17, Ppm1a, Hps1, Rnf152, Zkscan5, Dph6, Sphk2, Prpf38b, Rbm34, Gclc, Nudt4,
Adnp, Relch, Kdm3b, Bet1, Samtor, Cdk19, Shtn1, Fnbp1l, Bcl2, Zkscan7, Uba1, Zc3hav1l, Mxd4, Ddx6, Kctd9, Sh3kbp1, Crem, Cd3d, Naa16, Slc25a3, Rps4x, Baz1a, Tmem87a, Mdn1, Map3k1,
Ncapd3, Tmem68, Foxo1, Usp47, Tmcc1, Sypl1, Cad, Cherp, Kbtbd6, Rbbp6, Pdpk1, Dtl, Xpo1, Retreg1, Abtb2, Ikzf3, Adck5, Nfxl1, Gmeb2, Cs, Kansl3, Pip4k2c, Dnaja2, Cbx7, Sp4,
Jmjd6, Ubqln1, Zfp189, Rnf139, Fnip2, Mbtps2, Sirpa, Apaf1, Ryk, Coro1b, Snrpb2, Ube2d3, Cdkal1, Nup205, Simc1, Ywhae, Nfatc2ip, Sephs2, Usp33, Arih2, Top2a, Alas1, Kpnb1, H1f2, Srsf7,
Gatd1, Idh2, Pde4dip, Gmps, Saraf, Tsc22d3, Epn1, Pdp2, Amer1, Zfp207, Cast, Sel1l, Tagap1, Atad2b, Zbtb7a, Nsd3, Rwdd4a, Lat2, Akap1, Ptbp3, Phf13, Btbd2, Zfp12, Dr1, Tcp11l2,
Acox3, Ccr5, Dnajc13, Commd10, Sh3bp1, Dpy19l4, Prrc2b, Ciao2a, Appl2, Rab2b, Kansl1l, Vezf1, Pitpna, Lrrn4cl, Ndufaf1, Mob1b, Nemp1, Mob3a, Heca, Tet2, Zfp788, Fus, Gramd1b, Nt5m, Tgoln1,
Map3k14, Stambpl1, Rap1b, Tpm3, Fkbp8, Btg1, Trim33, Ccdc47, Ctsc, Tex15, Zeb1, Hspa8, Ufc1, Ndufv2, Cdc34, Stat1, Tab2, Chmp1b, Ints6, Slc35d3, Aunip, Atp10a, Tspan14, Zfp652, Etaa1,
Sik3, Ndufa11, Ado, Rnf181, Foxp1, Prr14l, Adk, Ppp1r3b, Gna13, Kif18a, Slc16a6, Psmb1, Slc35d1, Cops6, Capns1, Vkorc1, Nck1, Cat, Psmb9, Cluh, Twf1, Slc25a40, Crot, Flii, Tnfrsf18,
Ahnak, Klhl5, Pitpnm1, Dut, Vdac2, Cstf3, Skor1, Slc25a23, Micu3, Zfyve21, Sec22b, St8sia1, Mbd1, Etv3, Kif14, Mrps35, B230219D22Rik, Rpe, Fam117b, Hypk, Sell, Scai, Gstt3, Plekha3, Actb,
Irak4, Ripk1, Enc1, Tcp1, Srp19, Kpna3, Ssr1, Zfp518a, Cdk4, Pcf11, Cox10, Pcgf3, Cbx4, Xpo7, Exoc6, Wwp2, Elovl6, Cebpb, Mta3, Mis18bp1, Mastl, Sptan1, Zfp944, Arhgap19, Anxa6,
Fam222b, Zfp719, Gne, Cul5, Usp46, Tsc1, Dip2b, Fads1, Txn1, Cep192, Ap2b1, Reps1, Naa15, Galk2, Mpp1, Slc12a6, Ptp4a3, Man2c1, Dicer1, Cops2, Tlk2, Acsl4, Pitpnc1, Sppl2a, Shprh,
Yipf5, Rlim, Zfp35, Taf9b, Fasn, Psma1, Mars1, Naa10, Tob2, Asb2, Pik3cd, Ptpn23, Rnmt, Cpeb2, Agap2, Arfrp1, Dnajc14, Pals2, Usp12, Wdr81, Eps15, Cfl2, Zmynd11, Bcap31, Gzmc,
St13, Ell2, Gbp4, Kcnq5, Desi1, Smarca4, Krt17, Itga5, Ncapg2, Mgll, Ints8, Ifrd1, Ptger2, Bcl10, Pnpla8, Tfdp1, Cdkl5, Eef2, Dnajb1, Ccndbp1, Maml1, Tbc1d5, Iars1, Nuf2, Hmgn3,
Gnpda2, Ndufs4, Brms1l, Rbm22, Met, Tlk1, Dbr1, Cfap97, Sertad3, Dennd2c, Pak2, Zdhhc18, Crebl2, Lratd2, Ndrg2, Stt3b, Peli1, Cd2ap, Ola1, Gcn1, Lig3, Bsdc1, Rps6kb1, Poldip3, Mfsd2a,
Fam111a, Pofut1, Mark3, Hapstr1, Zfp40, Bcl2l11, Gpbp1l1, Nek1, Crtc1, Arrdc4, Magee1, Zfyve16, Rfc5, Zmpste24, Arhgap21, Dgcr2, Bmpr2, Prps2, Atad1, Ccng2, Mrrf, Sfr1, Entr1, Mios, Kmt2a,
Ccnd3, Armc8, Syt11, Atf7ip, Upf2, Pdhb, Epb41, Ezr, Vat1, Ldlrap1, Cnot6, Lpin1, Mtmr9, Smarcc1, Blmh, Setd7, Ccdc71l, Pnisr, Sigmar1, Vps26a, Cnbp, Mxi1, Dhx40, Tgfbr2, Jun,
Mien1, Marcks, Stk39, Gm45713, Cyp51, Phaf1, Tap1, Hmgb2, Bltp1, Rrm2b, Pcbp1, Ada, Pcx, Hnrnph1, Slc45a4, Abhd13, Mcm3, Zfx, Rbl1, Rtca, Ubxn7, Rbbp5, Qki, Zfp597, Asb6,
Ddx1, Tmem248, Zfp777, Senp7, Acsl5, Slain2, Sec24d, Hnrnpd, Hnrnpul1, Rilpl2, Cdyl, Dnm1l, Ubp1, Zbtb21, Xbp1, Bsg, Golga4, Cblb, Nol4l, Ccnj, Ywhag, Arf4, Ppp4r3a, Dhx57, Glrx,
Amz2, Ssh2, Lasp1, Piga, Fto, Lgals8, Mfsd1, Mthfd1, Cd69, Cyba, Srebf2, Crbn, Brd7, Lzts2, Sra1, Ckap5, Ric8b, Sin3a, Usp8, Fam8a1, Ddx39b, Itgal, Casp1, Rpap1, Clic4,
Hspa5, Maml3, Fh1, B3galt4, Rsbn1, Zfp277, Frmd6, Fbxo21, Matr3, Arl5b, Arhgap26, Dnajc2, Akap10, Ifngr2, Chd9, Ssbp2, Zbed6, Zmym1, Mef2c, Ccz1, Herc6, Cdkn2c, Ercc6, Siral2, Srsf4,
Zbtb34, Lcmt2, Myo18a, Chic1, Ipo5, Zfp39, Mctp2, Npm1, Dctn4, Txnl1, Bicdl1, Rpn1, Ptp4a1, Pttg1ip, Tmem87b, Rasa1, Psma6, Bud13, Nt5e, Pdpr, Eprs1, Creb3l2, Srsf2, Zc3h4, Derl2,
Uhmk1, Madd, Zfp367, Dkc1, Notch1, Dyrk1a, Zfp638, Arhgef6, Trip11, Zc3hav1, Hdac7, Gimap6, Rbm39, Rabggtb, B3gnt5, Lbr, Lrrcc1, Rnf6, Lonrf1, Nck2, Selp, Ddx5, Cyp2d22, Fam114a2, Prpf18,
Gatad2b, Zfp646, Chaf1b, Tspyl1, Gtf2e1, Emc8, Zfp235, Ankrd52, Eea1, Srpk2, Leo1, Vmp1, Rrp1, Rc3h2, Phf10, Sar1a, Ammecr1, Scoc, Snrpd1, Ap1ar, Rab1a, Tomm70a, Camk2d, Prune1, Jpt2,
Ago3, Cipc, Fnbp4, Nfatc3, Helz, Ufsp2, Ncoa7, Strbp, Ctnna1, Tcerg1, Ddc, BC005537, Tsc22d2, Pikfyve, Cdc7, Arap1, Ap3d1, Dlgap5, Fhl2, Slc12a7, Wdr20, Zzef1, Mfn1, Bltp3b, Mthfd1l,
Ubap2l, Tubb3, Tnrc6b, Cflar, Exoc3, Mrs2, N4bp2, Rreb1, Angptl2, Gclm, Rfx7, Gigyf2, Mettl28, Sdcbp, Pi4ka, Dnajc4, Cip2a, Vps41, Tusc2, Gpr68, Faim, Anp32e, Clip2, Dnmbp, Rnf146,
Pank4, Plekhm1, Plec, Irgm1, Eif2ak2, Mosmo, Vps28, Ybx3, Dnajc1, Auh, Ppp1r37, Hnrnpm, Nrip1, Ncor1, Senp5, Rnaseh2b, Cbx5, Arid5a, Rnf138, Sqstm1, H2aj, Ccnd2, Zfp46, Nudcd3, Fxyd5,
Pfkl, Uba6, Ube2k, Bclaf1, Hnrnpu, Mtpn, Vps11, Srek1ip1, Slc35a1, Smg1, Ifnar2, Cdk17, Nfatc1, Osgin2, Nap1l1, Tnrc6a, Tmem265, Ganc, Klhl9, Ddx3x, Hif1an, Hspa9, Unk, Gpsm2, Gga3,
Ppp2r5e, Nr3c1, Hexa, Dip2a, Med18, Slc4a8, Ier3ip1, Rab11a, Nat10, Klhdc10, Kdm5b, Scaf11, Stk38, Nipa2, Slc11a2, Srrm1, Ikzf1, Pds5a, Rptor, Eif4e2, Casp4, Guf1, Lef1, Rad17, Slc72a1,
Rps26, Luzp1, Myo10, Rnf149, Arpc5, Suclg1, Polk, Mt3, Cbx6, Zfp740, Dlg3, Pim2, Usp36, Per2, Dido1, Pptc7, Lhfpl2, Aacs, Smarcc2, 4930523C07Rik, Ncaph, Arl8b, Acap1, Epas1, Stk17b,
Dynlrb1, Mki67, Ero1a, Sp3, Ankib1, Rabgap1l, Tnrc6c, Fuca1, Mrps18c, Rock1, Ccdc186, Pde12, Klhl15, Edem3, Rel, Rnf220, Vps37a, Ggact, Rnf216, Inpp5d, Ints6l, Cpeb3, Rapgef6, Pgs1, Vwa5a,
Snn, Tmx3, Rab3ip, Vps52, Pik3ap1, Cry2, Rdx, Cdk6, Acbd5, Wdr7, Emsy, Mtor, Slamf7, Rbm45, Extl3, Celf2, Wdhd1, Prcc, S1pr1, Micall1, Ppp1cb, Usp21, Sox4, Pcyt2, Blzf1,
Pxn, Ubr4, Kif5b, Spin4, Erp29, Pafah1b1, Chuk, Epg5, Oxsr1, Emc1, Ppp6r1, Prkar1b, Usp34, Cnih1, Pmepa1, Dsel, Ogfr, 1110004F10Rik, Art2b, Gbp3, Glcci1, Nucks1, Ap1g1, Rheb, Mfsd6,
Stx11, Mga, Arl2, Kdm4a, Rprd2, Lims1, Pnn, Pfn1, Rab24, Golga1, Wdr33, Ranbp6, Nhlrc2, Trp53inp1, Fyco1, N4bp2l2, Nf1, Ambra1, R3hdm1, Smc1a, Tbc1d17, Vasp, L3mbtl3, Zfp988, Tmem170,
Ift38, Gapvd1, Noazfp, Ece1, Atp6v1e1, Selenot, Rbm5, Gpam, Kpna4, Zfp715, Med8, Zc3h13, Gpr83, Foxred1, Pmpca, Atxn7, Tasor2, Ezh1, Ddit4, Zfp961, Zfpl1, Ctsb, Elp2, Farp1, Foxn2,
Wnk1, Adh5, Agpat3, P2ry10b, Tada1, Bach1, Arhgef3, Smad7, Ppp2r5c, Nufip2, Tef, Naf1, Klf2, Man1a, Polr2a, Eif5a, Ssr3, Ube2q1, Utrn, Snx6, Upf1, Gmnn, H3c2, Bcap29, Tipin,
Nbeal1, Chst3, Lmbr1l, Col4a1, Hdlbp, Ubr3, Ddx11, Micu2, Cep120, Ociad1, Srpk1, Ttc1, Tnfaip8, Ttpal, Ptger4, Sp140, Cpne3, Lag3, Sdha, Vldlr, Nrdc, Eif5, Cdon, Mrpl58, Dynll2,
Ak3, Ubtf, Rgs1, Suco, Gnb4, Tbcel, Manba, Mcm6, Cwc15, Snw1, Zfp644, Nol7, Vcpip1, Ets2, Mob2, Plk4, Cmtr1, Rpgrip1l, Aaas, Atrx, Mgarp, Ganab, Akap9, Rfc4, Ssbp3,
Orc6, Bex3, Ppm1b, Osbpl3, Pcgf6, Itgb8, Zfp867, Cnot2, Nxf1, Dync1h1, Edrf1, Rapgef2, Pdcd6, Tbc1d10b, Itga6, Smc5, Il12rb2, Surf4, Tgfbr3, Cyrib, Pros1, Prpf40a, Rsl1d1, Ift70b, Kif11,
Eif4enif1, Lrrfip1, Ccnc, Rab11fip3, Fam53c, Dpysl2, Htt, Akap13, Stub1, Spart, Ak2, Ccs, Msl2, Gfi1, Ska2, Taok3, Rab8a, Lrig1, Nup133, Idh3g, Chmp3, Wdr13, Rere, Maz, Tgtp1,
Ccdc50, Sar1b, Vim, Atox1, Pgap1, Chaf1a, Pmaip1, Wdr45, Pja2, Ctdspl, Ndor1, Zkscan17, Ubap2, Psma2, P2ry10, Tmx4, Angel2, Camk1d, Khdrbs1, Fbxl5, Sec63, Galc, Sptlc2, Tram2, Ppwd1,
Slc35b1, Snrk, Os9, Lrch3, Ddx47, Rab6a, Ssb, Bcl11a, Slc12a2, Uap1, Akap12, Coro1a, Zcchc3, H3f3b, Cish, Eml4, Mlh3, Ccm2, U2af2, Gsk3a, Supv3l1, F830016B08Rik, Itih5, Acsl3, Zfp507,
Mark2, Tpm1, Rab2a, Phlda1, Paxip1, Gdf11, Cog3, Myo1g, Gprin3, Nucleolin, Nckap1, Ccne2, AW146154, Yme1l1, Thap12, Sik2, Sirt1, Crybg1, Zfp563, Incenp, Rcc2, Clcn5, Lysmd4, Xiap, Pold3,
Socs4, Usp32, Tmem184c, Elk4, Syncrip, Itpr1, Irak1, Nid1, Adm, Mknk2, Cnn2, Aig1, Rbpj, Sacs, Sorl1, Zfp639, Dcaf8, Sephs1, C1galt1c1, Dhx30, Irf4, Nipsnap2, Tcaim, Trim25, Gimap4,
Tmem64, Aak1, Clasp1, Dhx36, Nup210, Specc1l, Eif2a, Zfp53, Tnfrsf26, C2cd3, Stag1, Ankrd44, Oxct1, Gsr, Ston1, Zdhhc20, Usp24, Pdxk, Pramel12, Erg28, St8sia6, Pbrm1, Rpl13a, Basp1, Cd151,
Zxdc, Bag6, Actr2, Nanos1, Sh3pxd2a, Ttc3, Neil1, Zfp956, Gnaq, Arid2, Nr4a2, Pspc1, Usp37, Cdip1, Bloc1s6, Cpq, Itm2a, Ddi2, Psip1, Tmed9, Gimap9, U2surp, Med23, Hp1bp3, Rab12,
Cog4, Tpcn1, Syde2, Msl1, Ablim1, Iqcb1, Ppp1r16b, Gnl3l, Gon7, Skap1, Dzip1, Sfxn1, Rcl1, Hars1, Tmem126b, Arpc4, Coq9, Med17, Aebp2, Pdcl, Ing2, Chml, Snx5, Zfp280d, Ly75,
Akt1, Rbm26, Pim1, Inip, Elac1, Mast2, Casp3, AK157302, Usp31, Prkx, Cerk, Maf1, Ppp2r2a, Focad, Prkca, B3galt6, Ppip5k2, Noc2l, Tmem184b, Clic1, Cd200r1, Zbtb33, Arhgap18, Ap5m1, Maml2,
Scarb2, Rev3l, Pole3, Niban1, Zyx, Tle3, Sugt1, Fcf1, Clcn3, Map10, Ap3m1, Asb3, Crebbp, Ubr1, Vps16, Fastkd2, Lzic, Gata3, Cpeb4, Med28, Ecd, Eftud2, Vrk1, Kpna6, Commd6,
Rnf7, Appl1, Lcp1, Sh3rf1, Spop, Birc3, Zfp677, Ankrd11, Mxd1, Ahcyl1, Rsf1, Zfyve26, Ints13, Wipf1, Spns1, Hdgfl3, Fam76a, Vav3, Dusp10, Ppp3cc, Elovl5, Zfp7, Zng1, Pwp1, Stc2,
Atp6ap1, Tnfrsf10b, Tpmt, Arid4b, Slfn2, Ralgps1, Dennd4a, Stim1, Add3, Dcaf1, Rassf2, Atp11c, Eaf1, Slc25a4, Cd84, Sem1, Sc5d, Fbxo33, Mtres1, Gga2, Dipk2a, Edem1, Hnrnpa0, D5Ertd579e, Tcf20,
Jag2, Gid4, Haus6, Vdac1, Atp2c1, Rnf19b, Hif3a, Zfp763, Agps, Dis3, Uba3, Ap1s2, Wdr48, Pgam5, Sgk3, Coq8b, Brcc3, Mtmr14, Nktr, Atf1, Rragd, Hnrnpul2, Serpinb6b, Ttc39b, Aip,
Cdk5rap2, Gnai3, Rassf3, Ube4a, Tube1, Aspm, Marchf6, Eif1, Smim15, Arhgef2, Usp49, Phf19, Pabir2, Scml4, Asxl2, Pkn2, Morc3, Exoc4, Cdc50a, Trappc10, Czib, Rnf180, Abracl, Tes, Fcho2,
Ip6k2, Mast4, Cd6, Or9g8, Pop1, Mtmr12, Eif2ak3, Asb13, Cnot4, Zfp251, Rpl22l1, Eeig1, Arih1, Klhl24, Hsph1, Trim59, Smyd3, Mfsd12, Zbtb37, Rtf1, Zfp335, Klf6, Avl9, Taf2, Ptp4a2,
4921504E06Rik, Soat1, Chd1, Tbl1xr1, Gatad2a, Heatr5b, Ect2, Bcl2l1, Mboat1, Sqle, Itch, Hdac4, Ppp1r12a, Dbt, Thada, Arnt, Ormdl1, Gzma, Fgfr1op2, Gpr183, Acbd4, Mkln1, Penk, Foxo3, Foxj3,
Zer1, E2f8, Pdcd10, Marf1, Smarcad1, Exoc5, Usp7, Cmip, Xrn1, Sgpp1, Rexo1, Mia3, Gimap8, Zbtb35, Muc2, Ube2q2, Zbtb42, Wdfy1, Mat2b, Trappc13, Klhl28, Arl6ip6, Med13, Acer3, 2310061I04Rik,
Fam168b, Irgm2, Szt2, Sp100, Dnajc9, Coasy, Nup58, G3bp1, Atxn7l1, Tmem156, Chst12, Irf1, Ube3c, Nup85, Slc30a7, Ptpre, Gnpat, Gart, Axin1, Rps6kc1, Smap1, Rigi, Dot1l, S100a10, Mylip,
Hmbox1, Icos, Macf1, Cit, Lnx2, Stx16, Nr4a1, Arhgap35, Igf2bp2, Ikzf4, Hcls1, Srd5a3, Snx13, Pigc, Napg, Lgals7, Dusp11, Ss18l1, Arid4a, Dph7, Bzw2, P4ha1, Rad18, Ccnk, Tor1aip1,
Gnb5, Tgfbr1, Hsp90ab1, Vps37c, Ern1, Ptgr3, Fhip2a, Slc30a6, Ap3s1, Rb1cc1, Smarca5, Dennd1b, Tle4, Nsmce4a, Arhgef7, Ifng, Glg1, Uhrf2, Thoc1, Zfp958, Cep41, Acat2, Bmal1, Zranb2, Ric8a,
Atr, Ppm1k, Dgkz, Lamp2, Dynlt3, Myef2, Fndc3b, Tollip, Mff, Mtrex, Btg2, Bbx, Kif23, Exosc9, Klrd1, Myl12b, Arpc2, Hsp90b1, Slc7a3, Ep400, Sfmbt2, Ilk, Epsti1, Mbip, Nmt2,
Rdh10, Nherf1, Nup153, Lax1, Rab11b, Epm2a, Pitpnm2, Cul4a, Fmnl1, Dpy30

Targets supported by HITS-CLIP, qCLASH (18):
Lsm14b, Zfp654, Ctsa, Hivep1, Baz1b, Gfpt1, Ago2, Nlk, Snrnp200, Fam120a, Zfp703, Top2b, Wdr26, Rrm1, Psme4, Hadha, Ppp1r12c, Tmem38b

Targets supported by qCLASH (11):
Dock8, Rpl37, Rex1bd, Sez6l, Ndufa7, 2510009E07Rik, Ier5, Fbxo31, Sec61a1, Hmgn2-ps, Efl1
